DENND6B
Homo sapiens, miEAA, miRTarBase mature

microRNAs (24):
- hsa-miR-6811-3p
- hsa-miR-4284
- hsa-miR-3612
- hsa-miR-6850-3p
- hsa-miR-1247-3p
- hsa-miR-1910-3p
- hsa-miR-24-3p
- hsa-miR-4537
- hsa-miR-500a-5p
- hsa-miR-455-3p
- hsa-miR-5694
- hsa-miR-6847-3p
- hsa-miR-6516-5p
- hsa-miR-3178
- hsa-miR-214-5p
- hsa-miR-4327
- hsa-miR-6511a-5p
- hsa-miR-6499-3p
- hsa-miR-335-5p
- hsa-miR-4252
- hsa-miR-6514-3p
- hsa-miR-1827
- hsa-miR-650
- hsa-miR-6499-5p
